# CMG complex

Organism: Xenopus laevis
Source: Gene Ontology annotations
Aspect: cellular component
Evidence codes: IDA direct assay; IEA electronic annotation; ISS sequence or structural similarity

A protein complex that contains the GINS complex, Cdc45p, and the heterohexameric MCM complex, and that is involved in unwinding DNA during replication.

Genes annotated directly (14):
- cdc45.L (cell division cycle 45 L homeolog): part of, IDA PMID:30842657; IDA PMID:30979826
- gins1.S (GINS complex subunit 1 (Psf1 homolog) S homeolog): part of, IDA PMID:30842657; IDA PMID:30979826
- gins3.L (GINS complex subunit 3 (Psf3 homolog) L homeolog): part of, IDA PMID:30842657; IDA PMID:30979826
- gins4.L (GINS complex subunit 4 (Sld5 homolog) L homeolog): part of, IDA PMID:30842657; IDA PMID:30979826
- mcm2.L (minichromosome maintenance complex component 2 L homeolog): part of, IDA PMID:30842657; IDA PMID:30979826
- mcm3.L (minichromosome maintenance complex component 3 L homeolog): part of, IDA PMID:30842657; IDA PMID:30979826
- mcm4.L (minichromosome maintenance complex component 4 L homeolog): part of, IDA PMID:30842657; IEA
- mcm4.S (minichromosome maintenance complex component 4 S homeolog): part of, IDA PMID:30842657; IDA PMID:30979826; IEA
- mcm5.L (minichromosome maintenance complex component 5 L homeolog): part of, IDA PMID:30842657; IDA PMID:30979826; IEA
- mcm5.S (minichromosome maintenance complex component 5 S homeolog): part of, ISS; IEA
- mcm6.2.L (minichromosome maintenance complex component 6 gene 2 L homeolog): part of, IDA PMID:30842657; IDA PMID:30979826
- mcm7.L (minichromosome maintenance complex component 7 L homeolog): part of, ISS
- mcm7.S (minichromosome maintenance complex component 7 S homeolog): part of, IDA PMID:30842657; IDA PMID:30979826
- zmcm3.L (Putative ortholog of dNA replication licensing factor MCM3 (DNA polymerase alpha holoenzyme-associated protein P1) (RLF beta subunit) (P102 protein) (P1-MCM3), 1 of 1 L homeolog): part of, ISS

Identifier: GO:0071162
Synonyms: unwindosome
Parent terms: is a DNA replication preinitiation complex; part of nuclear chromosome
